neural tube patterning
Bos taurus, Gene Ontology annotations

The regionalization process that regulates the coordinated growth that establishes the non-random spatial arrangement of the neural tube.

Identifier: GO:0021532
Parent terms: is a regionalization; part of neural tube development
Child terms with annotated genes: rostrocaudal neural tube patterning (1)
Aspect: biological process
Evidence codes: IEA electronic annotation

Genes annotated directly (3):
- DSP (desmoplakin): involved in, IEA
- TMEM107 (transmembrane protein 107): involved in, IEA
- PTCH1 (patched 1): involved in, IEA

Further genes annotated to more specific terms (1):
SSBP3
